Organism: Homo sapiens
Source: Rat Genome Database disease ontology annotations
Evidence codes: IAGP association of genotype and phenotype

Genes annotated directly (1):
- GNAS (GNAS complex locus): IAGP from ClinVar PMID:10980525; IAGP from ClinVar PMID:11784876; IAGP from ClinVar PMID:25741868

Further genes annotated to more specific terms (3):
GCGR ARMC5 KDM1A

Disease: ACTH-independent macronodular adrenal hyperplasia
A primary hyperaldosteronism characterized by multiple bilateral adrenocortical nodules that cause a striking enlargement of the adrenal gland and production of an excess of cortisol.
Identifier: DOID:0111622
Synonyms: Cushing syndrome due to macronodular adrenal hyperplasia; massive macronodular adrenocortical disease; MMAD
Parent terms: is a primary hyperaldosteronism
Child terms with annotated genes: ACTH-independent macronodular adrenal hyperplasia 1 (3); ACTH-independent macronodular adrenal hyperplasia 2 (1); ACTH-independent Macronodular Adrenal Hyperplasia 3 (1)
